Avahi unicolor: curated Gene Ontology annotations
Source: UniProt-GOA
Evidence codes: ISS sequence or structural similarity

mitochondrial inner membrane (cellular component, GO:0005743)
- MT-ND4 (NADH-ubiquinone oxidoreductase chain 4): located in, ISS
- MT-ND4L (NADH-ubiquinone oxidoreductase chain 4L): located in, ISS
- MT-ND3 (NADH-ubiquinone oxidoreductase chain 3): located in, ISS

respiratory chain complex I (cellular component, GO:0045271)
- MT-ND4L: part of, ISS

mitochondrial electron transport, NADH to ubiquinone (biological process, GO:0006120)
- MT-ND4: involved in, ISS
- MT-ND3: involved in, ISS

mitochondrial respiratory chain complex I assembly (biological process, GO:0032981)
- MT-ND4: involved in, ISS

NADH dehydrogenase (ubiquinone) activity (molecular function, GO:0008137)
- MT-ND4: enables, ISS
- MT-ND4L: enables, ISS
- MT-ND3: enables, ISS
